Organism: Mus musculus
Source: miEAA, NPInter precursor

microRNAs (1):
- mmu-mir-34a

microRNA set: hsa circ 0025129
